oxidoreductase activity, acting on paired donors, with incorporation or reduction of molecular oxygen
Schizosaccharomyces pombe, Gene Ontology annotations

Catalysis of an oxidation-reduction (redox) reaction in which hydrogen or electrons are transferred from each of two donors, and molecular oxygen is reduced or incorporated into a donor.

Identifier: GO:0016705
Parent terms: is a oxidoreductase activity
Child terms with annotated genes: 3-demethoxyubiquinol 3-hydroxylase activity (1); 2-oxoglutarate-dependent dioxygenase activity (15); oxidoreductase activity, acting on paired donors, with incorporation or reduction of molecular oxygen, NAD(P)H as one donor, and incorporation of two atoms of oxygen into one donor (1); oxidoreductase activity, acting on paired donors, with incorporation or reduction of molecular oxygen, NAD(P)H as one donor, and incorporation of one atom of oxygen (2); oxidoreductase activity, acting on paired donors, with incorporation or reduction of molecular oxygen, reduced flavin or flavoprotein as one donor, and incorporation of one atom of oxygen (3); oxidoreductase activity, acting on paired donors, with incorporation or reduction of molecular oxygen, reduced iron-sulfur protein as one donor, and incorporation of one atom of oxygen (1); oxidoreductase activity, acting on paired donors, with incorporation or reduction of molecular oxygen, another compound as one donor, and incorporation of one atom of oxygen (3); oxidoreductase activity, acting on paired donors, with oxidation of a pair of donors resulting in the reduction of molecular oxygen to two molecules of water (6); deoxyhypusine monooxygenase activity (1); FAD-dependent H3K4me/H3K4me3 demethylase activity (2)
Aspect: molecular function
Evidence codes: IEA electronic annotation

Genes annotated directly: enables, IEA (4):
- coq6 (monooxygenase Coq6)
- erg11 (sterol 14-demethylase)
- erg5 (C-22 sterol desaturase Erg5)
- ofd1 (2-oxoglutarate and Fe(2+) dioxygenase domain-containing protein 1)

Further genes annotated to more specific terms (26):
- erg25 (C-4 methylsterol oxidase)
- xan1 (alpha-ketoglutarate-dependent xanthine dioxygenase Xan1)
- lid2 (Lid2 complex histone demethylase subunit Lid2)
- dsd1 (dihydroceramide delta-4 desaturase)
- epe1 (Jmjc domain-containing protein Epe1)
- abh1 (alpha-ketoglutarate-dependent dioxygenase)
- sur2 (sphingosine hydroxylase/sphingolipid delta-4 desaturase Sur2)
- scs7 (sphingolipid alpha-hydroxylase)
- jmj2 (histone demethylase Jmj2)
- SPOM_SPCC1494.01 (Fe/ascorbate oxidoreductase family protein)
- ofd2 (2-oxoglutarate-Fe(2+) oxygenase superfamily protein Ofd2)
- fmo1 (flavin dependent monooxygenase)
- isp7 (2-oxoglutarate-Fe(2+) oxygenase superfamily protein)
- yhb1 (nitric oxide dioxygenase)
- ole1 (acyl-coA desaturase)
- jmj1 (histone demethylase Jmj1)
- erg31 (C-5 sterol desaturase Erg31)
- jmj4 (histone demethylase Jmj4)
- SPBC460.04c
- lsd2 (histone demethylase SWIRM2)
- jmj3 (Lid2 complex histone demethylase H3-K36 subunit Jmj3)
- erg1 (squalene monooxygenase Erg1)
- mmd1 (deoxyhypusine hydroxylase)
- erg32 (C-5 sterol desaturase Erg32)
- coq7 (ubiquinone biosynthesis protein Coq7)
- lsd1 (histone demethylase SWIRM1)
